Organism: Homo sapiens
Source: Enrichr library Orphanet Augmented 2021
Set type: genes associated with a disease
Resource: http://www.orphadata.org/

Genes (101):
AAK1 ABL2 AFF4 AGO3 APC ARIH1 ASH1L BBX BRWD1 CDKL5 CEP126 CEP97 CHD6 CLASP2 CLIP1 CPEB1 CPLANE1 DNAH10OS DNAL1 DPP8 DSTYK DYNC2H1 ERC1 FAM120C FBXL2
FER FRRS1L FTO GAPVD1 GPATCH2L GRIK2 HACE1 HERC1 HOOK3 ICA1L IFT38 INTU JMY KATNAL1 KBTBD6 KIDINS220 KIF1B KPNA5 MAGI2 MECP2 MIGA1 MINDY2 MTMR9 MTURN MYO5A
MYO9A NAV3 NEGR1 NIPAL3 NPHP3 NXPE3 OPHN1 PCNX4 PEAK1 PLEKHM3 PURA RAB11FIP2 RBSN REV3L RILPL1 RNF115 RO60 RPAP2 RUFY2 SAMD8 SCD5 SCRG1 SECISBP2L SHC4 SLC7A14
SPAG9 SRGAP2B SRGAP2C SRPK2 TANC2 TAOK1 TMOD2 TOGARAM1 TRIM23 TRPS1 TTBK2 TTC3 TTC7B TTL TTLL7 USP33 VPS13D VPS53 WDR47 ZNF106 ZNF365 ZNF471 ZNF483 ZNF621 ZNF667
ZYG11B

Set: Autosomal recessive spastic paraplegia type 23 ORPHA:101003
